# response to other organism

Organism: Homo sapiens
Source: Harmonizome dataset GO Biological Process Annotations 2015
Set type: biological process

Any process that results in a change in state or activity of a cell or an organism (in terms of movement, secretion, enzyme production, gene expression, etc.) as a result of a stimulus from another living organism. (Gene Ontology, GO_0051707)

Genes (430):
DEFB135, CRCP, TIRAP, CXCL10, BCL2, IFNA16, NLRC5, CCL2, IFNA17, ABCC9, POLR3A, S100A9, IL6R, LTF, P2RX7, RELA, IFI44L, DEFB1, IL12B, IFNGR1, TRIM22, CD207, TMF1, BAIAP2L1, DEFB129,
AP1S1, LPO, SEH1L, SERPINE1, LSM14A, S100A12, DCD, APOBEC3H, H2BC21, IRF9, IFNA6, TLR8, CXCL9, DDIT4, BATF, IFNA14, IFNA7, TLR4, CGAS, TNF, WIPF1, FGB, NOD1, PPM1D, HYAL3,
JCHAIN, DEFA3, LOC102724334, WFDC12, IL10RB, CCL5, DEFB116, TNFRSF1A, IFITM3, DDX21, POLR3H, TREM1, CCL19, REG3G, SLAMF8, TBX21, CHUK, DDX41, MEF2C, IRF1, NLRP3, DEFB118, ABCF3, FUCA2, IKBKG,
LTA, IFIT3, SRC, TICAM1, OPTN, CD160, ISG15, SAMHD1, ADAMTS4, TLR9, SFTPD, PGLYRP1, TLR6, SYK, APOBEC3F, OAS3, ADAMTS5, FOXP3, EEF1G, C5AR1, IL23A, IFNB1, ZNF175, POLR3K, BCL3,
CXCL13, PLAC8, IFNA5, HAMP, GUCY1A1, IFNA21, BNIP3L, DEFB127, MR1, DEFB128, DEFB115, MUC5B, DNAJC3, DDX60, DCLK1, CCL11, RSAD2, STAB1, IL4R, IFITM1, TLR2, GBP1, DEFB119, NCK1, POLR3D,
APOBEC3G, RNF5, CCR4, BNIP3, PVR, DEFA6, RNASEL, OPRK1, APOB, CD86, DEFB110, TPT1, NLRP6, ANKRD17, LYST, DMBT1, ZC3HAV1, DEFB112, RAB1A, DEFB125, LBP, JAGN1, DEFB126, IVNS1ABP, VTCN1,
PTPRC, EIF2AK2, EPX, AZU1, ADAR, FCER1G, MECOM, TBK1, PLA2G1B, FGR, TRIM56, TLR7, PPBP, MICA, HERC5, APOBEC3B, SPACA3, EXOSC4, MAVS, LALBA, CAMP, PCBP2, TLR5, TUSC2, TNFAIP8,
NLRC4, IL6, FCN2, IFI44, IFIT5, IFNW1, DDX3X, DEFB114, IL23R, HTN1, SELP, DEFB131A, ENO1, XPR1, IL27RA, PLA2G2A, CXCR4, RNASE3, IRF7, PLD1, MBL2, NCF1, LAMTOR5, DEFB133, MALT1,
IFNA10, UNC93B1, DEFA5, MX1, HTN3, DEFB134, IFNGR2, ITLN1, IFIT1, ADAM17, LEAP2, HRG, S100A14, GTF2F1, CLEC5A, DEFB124, BPI, IRF4, ISG20, FOSL1, WASL, MYO1F, GNLY, GBP3, PMAIP1,
PTX3, COCH, GATA3, PSMA2, DROSHA, IL25, H2BC11, TNFRSF14, SMAD3, STAT1, IL27, PELI3, CLEC6A, FADD, NLRP10, MST1R, POLR3C, CD36, SPON2, TSPAN32, NLRP1, DEFB121, DEFB136, EXOSC5, ATG5,
SLC25A6, MMP7, CREBZF, DHX36, APOBEC3C, NOD2, CCL8, ACTA2, IFNA4, PML, POLR3F, CLEC7A, CHIT1, FCN3, BAK1, UNC13D, VIL1, ROMO1, IFNL3, HLA-E, H2BC12, STAT2, BCL2L1, IER3, IFNL2,
IFITM2, RBPJ, IFNA8, S100A8, NOTCH2, STING1, GBP6, TGFB1, SLFN11, CLU, BAIAP2, DEFA4, PRKRA, ADH7, PRF1, IFNA2, STAB2, IRF3, IL36RN, CARD9, NOS2, OASL, BPIFA1, ITCH, BAD,
TRIM25, CYP1A1, CHRM2, SSC5D, COTL1, CST11, CCL22, DEFB108B, SERPINB9, PIM2, RPL39, CHIA, YJU2B, CD4, CXCL6, DEFB132, PGLYRP4, PRKCD, BPIFA2, BCL10, DEFB123, ELMOD2, IFIH1, S100A7, KCNJ8,
IRAK3, IRF5, DDX1, APOBEC1, RNASE7, ILF3, TRIM11, CD1D, BATF2, ERAP1, TNFSF8, TRIM5, CD40, BATF3, HMGA1, CFL1, CEBPE, VGF, POLR3B, GPX1, ABCE1, ATG7, SLC11A1, TLR3, BTBD17,
MX2, NPC2, CD37, BECN1, LCN2, URI1, IFIT2, DEFB113, BANF1, FGA, POLR3G, IL10, PGLYRP2, XCL1, RIPK2, STMN1, DUOX2, IFNAR1, GBP2, IKBKB, IFNL4, IL22RA1, OAS1, IRF8, IFNAR2,
CDK6, CD47, IFNE, LYZ, IFNLR1, HSPB1, CCL20, RPS15A, OAS2, HP, ODC1, IL4, ADARB1, CXCL12, CTSG, F2RL1, FAM111A, CD8A, CHGA, KRT8, PKLR, RIGI, GALP, CRP, MPO,
GPR15LG, ELANE, IL12A, PYCARD, ACP5, PARG, TNFSF4, HMGA2, GPAM, IFI16, PLSCR1, MYD88, BST2, GPX2, HYAL2, CFP, CCT5, DICER1, PRG2, IFNG, LILRB1, IFNK, HNRNPUL1, PGLYRP3, HYAL1,
SNX3, DHX58, ANXA3, BCL2L11, IFNL1

Link: http://amigo.geneontology.org/amigo/term/GO:0051707
